GO term: centrosome cycle
Species: Drosophila melanogaster
Database: Gene Ontology annotations
Description: The cell cycle process in which centrosome duplication and separation takes place. The centrosome cycle can operate with a considerable degree of independence from other processes of the cell cycle.
Identifier: GO:0007098
Synonyms: centrosome organisation; centrosome organization
Parent terms: is a cell cycle process; is a microtubule organizing center organization
Child terms with annotated genes: centriole-centriole cohesion (4); regulation of centriole-centriole cohesion (1); centrosome duplication (37); centrosome separation (19)
Aspect: biological process
Evidence codes: IBA biological aspect of ancestor; IEA electronic annotation; IGI genetic interaction; IMP mutant phenotype; ISS sequence or structural similarity; NAS non-traceable author statement

Genes annotated directly (47):
- ana1 (anastral spindle 1): involved in, IMP PMID:19293139
- ana3 (anastral spindle 3): involved in, IMP PMID:19948479
- asl (asterless): involved in, IMP PMID:10620808; IMP PMID:17935995; IBA
- aurA (aurora A): involved in, IMP PMID:11967150
- BBS4 (Bardet-Biedl syndrome 4): involved in, ISS
- Cep135 (Centrosomal protein 135kDa): involved in, IMP PMID:19293139
- Cep97 (Centrosomal protein 97kDa): involved in, IMP PMID:18798690
- CG45105 (uncharacterized protein): involved in, IEA
- cnn (centrosomin): involved in, IMP PMID:10357928; IMP PMID:18798690; IMP PMID:19293139; IBA
- Cp110 (Centriolar coiled coil protein 110kDa): involved in, IMP PMID:18798690
- dgt2 (dim gamma-tubulin 2): involved in, NAS PMID:38587100
- dgt3 (dim gamma-tubulin 3): involved in, NAS PMID:38587100
- dgt4 (dim gamma-tubulin 4): involved in, NAS PMID:38587100
- dgt5 (dim gamma-tubulin 5): involved in, NAS PMID:38587100
- dgt6 (dim gamma-tubulin 6): involved in, NAS PMID:38587100
- Dhc64C (Dynein heavy chain 64C): involved in, IMP PMID:11231132
- gammaTub23C (gamma-Tubulin at 23C): involved in, IMP PMID:18798690
- Golgin97 (Golgin 97): involved in, IMP PMID:16882688
- Grip71 (Grip71): involved in, IMP PMID:18798690
- Grip84 (Gamma-tubulin ring protein 84): involved in, IMP PMID:16236791
- Hsp83 (Heat shock protein 83): involved in, IMP PMID:10716925
- hts (hu li tai shao): involved in, IMP PMID:15993631
- Map205 (Microtubule-associated protein 205): involved in, IMP PMID:18798690
- mgr (merry-go-round): involved in, IMP PMID:22451918
- mip130 (Myb-interacting protein 130): involved in, IMP PMID:17412918
- msd1 (mitotic spindle density 1): involved in, NAS PMID:38587100
- msd5 (mitotic spindle density 5): involved in, NAS PMID:38587100
- mts (microtubule star): involved in, IMP PMID:17306545; IMP PMID:18798690
- Myb (Myb oncogene-like): involved in, IMP PMID:11807028; IMP PMID:17412918
- Nek2 (Nek2): involved in, IBA
- par-6 (par-6): involved in, IBA
- Plp (Pericentrin-like protein): involved in, IMP PMID:18798690; IMP PMID:25031429
- Poc1 (Proteome of centrioles 1): involved in, IMP PMID:19293139
- polo (polo): involved in, IMP PMID:18798690
- Pp2A-29B (Protein phosphatase 2A at 29B): involved in, IMP PMID:17306545; IMP PMID:18798690
- Prosbeta5 (Proteasome beta5 subunit): involved in, IMP PMID:17412918
- Prosbeta7 (Proteasome beta7 subunit): involved in, IMP PMID:17412918
- Rcd6 (Reduction in Cnn dots 6): involved in, IMP PMID:18798690
- SAK (Sak kinase): involved in, IMP PMID:18196975; IMP PMID:19293139
- Sas-4 (Spindle assembly abnormal 4): involved in, IMP PMID:16814722; IMP PMID:18196975; IMP PMID:19293139; IMP PMID:21694707
- Sas-6 (Spindle assembly abnormal 6): involved in, IMP PMID:18463166; IMP PMID:19293139
- Sgt1 (suppressor-of-G2-allele-of-skp1): involved in, IMP PMID:19131964
- spd-2 (spindle defective 2): involved in, IMP PMID:18798690
- tws (twins): involved in, IMP PMID:18798690
- Ubc6 (Ubiquitin conjugating enzyme 6): involved in, IMP PMID:17412918
- Vhl (von Hippel-Lindau): involved in, IGI with mgr PMID:22451918
- wac (wee Augmin): involved in, NAS PMID:38587100

Complexes and other annotated entities (1):
- Augmin complex: involved in, NAS PMID:38587100

Further genes annotated to more specific terms (35):
- Wee1 (Wee1 kinase)
- Lis-1 (Lissencephaly-1)
- SkpA (SKP1-related A)
- ens (ensconsin)
- CG10137 (uncharacterized protein)
- Rcd7 (Reduction in Cnn dots 7)
- Patronin (patronin)
- grp (grapes)
- nudE (nudE)
- ana2 (anastral spindle 2)
- Rcd2 (Reduction in Cnn dots 2)
- CG13526 (uncharacterized protein)
- Klp67A (Kinesin-like protein at 67A)
- asp (abnormal spindle)
- mora (morgana)
- CG31802 (uncharacterized protein)
- Klp10A (Kinesin-like protein at 10A)
- DCTN1-p150 (Dynactin 1, p150 subunit)
- emb (embargoed)
- Klp61F (Kinesin-like protein at 61F)
- Topors (Topoisomerase I-interacting protein)
- ncd (non-claret disjunctional)
- CG3437 (uncharacterized protein)
- Khc (Kinesin heavy chain)
- Cnb (Centrobin)
- CCT6 (Chaperonin containing TCP1 subunit 6)
- Rcd4 (Reduction in Cnn dots 4)
- CG17493 (uncharacterized protein)
- Rcd5 (Reduction in Cnn dots 5)
- Rcd1 (Reduction in Cnn dots 1)
- stg (string)
- Invadolysin (invadolysin)
- msps (mini spindles)
- tsr (twinstar)
- Cam (Calmodulin)
